# chordo neural hinge

Organism: Danio rerio
Source: ZFIN single-gene phenotypes, by affected structure or process
Aspect: zebrafish anatomy

Portion of tissue that is posterior to the developing notochord during tail bud extension.

Genes whose perturbation gives this phenotype (3):
- bmp4 (bone morphogenetic protein 4): (decreased size) WT + MO3-bmp4 ZDB-PUB-081029-11
- fndc3a (fibronectin type III domain containing 3A): (decreased amount) fndc3a<wue1/wue1> ZDB-PUB-190919-7
- mastl (microtubule associated serine/threonine kinase-like): (cell detached from chordo neural hinge) mastl<kt441b/kt441b>; kt3001Tg ZDB-PUB-240327-10; (spatial pattern) mastl<kt441b/kt441b> ZDB-PUB-240327-10; (spatial pattern) mastl<kt441b/kt441b>; kt3001Tg ZDB-PUB-240327-10

Identifier: ZFA:0001082
Parent terms: is a anatomical entity; is a portion of tissue; part of tail bud
